Organism: Homo sapiens
Source: Harmonizome dataset NURSA Protein-Protein Interactions
Set type: interacting protein
Association: protein-protein associations by co-occurrence of proteins in complexes recovered using IP-MS
Measurement: protein complex by immuno-precipitation followed by mass spectrometry

Genes (5):
NFYA, EXOSC3, H2BC13, PSMB8, PGAP1

Gene list: CBR1
carbonyl reductase 1. The protein encoded by this gene belongs to the short-chain dehydrogenases/reductases (SDR) family, which function as NADPH-dependent oxidoreductases having wide specificity for carbonyl compounds, such as quinones, prostaglandins, and various xenobiotics. Alternatively spliced transcript variants have been found for this gene. [provided by RefSeq, Nov 2013] (NCBI Entrez Gene Database, 873)
Link: http://www.ncbi.nlm.nih.gov/gene/873
